Organism: Homo sapiens
Source: ChEA3, GTEx co-expression library
Content: the 300 genes whose expression follows the factor's most closely across GTEx samples

Co-expressed genes (300):
ZSCAN12, ZNF665, ZNF311, VIRMA, ZNF268, JRKL, IRAK1BP1, TASOR, CFAP97, ZSCAN23, KLHL9, ZNF627, POT1, ZNF214, SMARCE1, ZBTB26, TAF1A, POLK, ZSCAN20, DDX50, UGDH-AS1, ZNF501, SLC25A21-AS1, DNAJC13, TYW3,
REST, ZMYM1, RBM45, ZNF625, ZFP69, NUP160, ZNF225, FAM111A-DT, CCDC122, RHBDD1, U2SURP, ZNF322, ZKSCAN3, DDX18, SMARCA5, RAD50, SUPT16H, SLC24A1, RBM12B, TMA16, ATP11C, CEP120, KRIT1, ELAC1, ZNF624,
MSH6, ZNF599, DNAJC9-AS1, ERI2, IPO8, DCAF17, NPM1, RBM43, ICE2, ETAA1, WDR35, EVC, PRIMPOL, METTL14, DIS3, METTL18, TCEA1, ATP6V0C, GLG1, HMGN4, DHFR2, SEC14L1P1, WDR5B, HEATR1, ERCC6L2,
USP1, MANEA-DT, CEP57L1, GOPC, UTP23, HAUS1, ZNF573, ZNF512, TWSG1, NOL8, CNTLN, PARN, TAF2, RSPRY1, KCNMB3, ZNF300, SETDB2, ERLIN2, GORAB, ZNF790, THAP6, YY2, WWC2-AS2, GTF2H1, TMEM267,
FPGT, AP3M1, C5orf34, MTDH, C4orf46, CASP8AP2, ZNF529-AS1, ADNP, PIBF1, BIRC6, C2CD2L, ZNF578, SAAL1, STXBP4, IFT70B, TRPM7, FKBP7, TPR, ZNF280C, UGGT2, MTAP, ZNF699, POFUT1, HESX1, ZNF891,
BAZ1B, DOCK7, CEP192, IFT81, TIGD6, FUBP3, ZNF765, ZNF442, ZNF22-AS1, GCC2-AS1, KCTD18, ROCK1, ZNF19, DORIP1, DUBR, INVS, ZNF570, ZNF845, KHDRBS1, ALG10B, SIX5, ZBTB1, NUP54, ZNF813, ZNF354C,
WDR1, ZZZ3, GANAB, ZRANB2-DT, ZNF28, IFT52, SMC3, PRKD1, POGLUT2, SUPT3H, ITGB3BP, ZNF850, DNAJC10, ELAVL1, RBM27, SYNCRIP, CHST14, TRMT5, STT3B, PDCD7, CEP135, SLC35B3, TNPO1, SENP6, RYK,
PABPC5, ZNF345, THOC2, FCF1, WASHC4, DTWD1, ZCCHC9, ZNF644, ACTL6A, TBCCD1, PMS1, KLHL20, RALGDS, RBBP4, CDC23, LDAH, ZKSCAN8, HPS3, MAP7D3, HCG11, CAD, ADH5, ANKAR, SS18, ZNF257,
KIAA1586, TMSB15B, ZNF718, ZNF518A, PPWD1, MIB1, UXT-AS1, METTL16, SMIM10, PBRM1, ZC3HAV1L, NEK9, WDR75, ZNF527, DNM3OS, ZKSCAN4, SEC63, RTTN, BBX, ZNF148, LNCTAM34A, FAM218A, ZEB1-AS1, WDR11, ZNF234,
MANEA, SEC31A, NBN, SNX7, NECTIN3, CAPRIN1, HCG25, QNG1, ZNF567, EDA2R, SEC23IP, SCAF11, SUZ12, ZNF397, MTX3, ANKRD36B, POLH, ARHGAP31-AS1, ZNF84, RBM26-AS1, TAS2R31, TCF12, CLIC4, NUP107, USP8,
PPIG, STT3A, TRIM4, PRORSD1P, CHML, TMX3, ESD, XPO1, ZNF221, PGBD4, RFC1, THUMPD1, GUSBP2, ZNF525, EDRF1, SFR1, MGA, C11orf58, FIRRM, TMEM248, ZNF136, EXOSC9, C18orf54, PPIP5K2, DPY19L4,
LINC00630, BTBD7, ZNF782, CENPC, EIF2S3, TOM1, SCAMP1-AS1, FBXO4, PARD3B, CARF, POLI, ZKSCAN7, XPC, SP2-AS1, FKTN, MTERF1, CGGBP1, HFE, LTN1, AQR, ERCC8, SYDE1, RPL5, SLX4IP, TASOR2

Transcription factor: ZNF572 (zinc finger protein 572)
